GO term: DNA (cytosine-5-)-methyltransferase activity, acting on CpN substrates
Species: Arabidopsis thaliana
Database: Gene Ontology annotations
Description: Catalysis of the reaction: S-adenosyl-L-methionine + DNA containing CpN = S-adenosyl-L-homocysteine + DNA containing 5-MeCpN.
Identifier: GO:0051719
Parent terms: is a DNA (cytosine-5-)-methyltransferase activity
Aspect: molecular function
Evidence codes: IMP mutant phenotype

Genes annotated directly (1):
- CMT3 (chromomethylase 3): enables, IMP PMID:26798133
